# HOXB13 (homeobox B13) (part 1 of 3)

Organism: Homo sapiens
Source: TFLink, small- and large-scale evidence

Targets (9490):
HTRA4, SASH1, PIGC, GBP1, ARSK, ZSCAN20, BOD1, THSD7A, ZNF230, RGSL1, COX10, ARHGAP11B, FHDC1, TMED10, RIGI, VWA8, SRSF3, SPEG, THEM4, JRKL, LENG8, GLCE, APOF, C2CD2, ZFAT,
UBE2L5, UBA1, BAHCC1, WBP1, HROB, MDS2, ZNF268, GMCL1, MRPS5, SLC9A1, UBALD1, KATNA1, GSTM3, SLC41A3, MKS1, IFT70A, MRPS18C, RBM39, ZMIZ2, ZNF790, HERPUD1, OPHN1, TRAJ31, H2AC20, IER5L,
EIF3J, IGHV3-13, DHX16, GIPC2, ARHGAP17, DUSP16, DNASE2B, CASP9, LRCH4, ACO2, UBAP2L, ACACA, ATF5, LETM2, SNX2, ZNF669, SLC66A1, SAMD8, RPS6KB2, SRSF2, CCDC137, EMC9, ATP5PF, RPL23A, HS1BP3,
PI15, NDUFAF3, ARPIN, ELK1, TUBA1C, ASAP2, SEMA4F, DET1, RBMX2, TMPRSS2, ZSCAN22, ARRDC1, LMBRD2, TIMM23B, NR2E3, RBM22, MORF4L1, ZNF577, CDKN3, RNF182, ALDH7A1, POU2F2, PIWIL4, PEX13, PNPO,
MRGBP, DHX8, CLN8, SF3B5, GATA6, RPA2, MTRF1L, SELENOP, LDLR, SIRT6, ZNF622, TMEM101, EDA, MEST, ALKBH2, FSCN1, IYD, BOLA1, TAS2R14, TRIP12, ERCC1, ZNF420, HUNK, GPER1, TNS2,
ENO1, CDC42BPA, COBLL1, DCAF12, SLC16A5, ANKRD36, ZNF737, AP5M1, DDX39A, IPO4, MARCHF7, DNAAF11, SETD5, BCOR, WFS1, TNPO2, ARHGEF17, ZNF446, RTL8B, ANXA5, CEP104, ZNF10, SP1, C11orf86, FKBP1B,
SPIN2B, TMEM126B, TM2D2, CHRNB4, DHDDS, DDX11, MIEF2, SELENBP1, GSK3B, EFCAB11, GRK6, CALR3, TPM4, TMBIM1, SPON1, CREB5, IPO8, ZNF407, PPP6R1, SPACA6, SDHB, SDCBP, TUBA4A, CUL1, RPS3A,
ZIC3, PALM2AKAP2, GMNC, SPG11, ZSCAN5A, EVC, MRO, EPHA4, GALC, PDZRN3, DDX5, ZNF670, BATF, SPDEF, CAST, TRAV13-2, FSIP1, TAPT1, AP1G1, ASB16, CDK5, TRIM33, SLC37A2, ZCCHC14, PNPLA4,
ZNF878, NDUFB11, SUOX, SPECC1, WDR4, INPP5B, HOXD8, FAM156A, PCDHGC3, TBCB, GINS1, ANGEL2, SSTR5, MICAL2, GPNMB, REEP3, ERCC2, DNAJC5B, DNAJC7, DCLRE1C, STX12, NSMCE1, SFPQ, SOAT1, S100PBP,
KCTD5, ESRRB, ZMAT1, GPX2, SSC5D, GALNT12, RAB18, GLRX2, CDK2AP1, SPATA7, IGSF23, OTUD3, IDI1, SYN1, ZNF121, MON1A, BBOX1, NDUFC2-KCTD14, ADAMTS5, TMPRSS11B, PRLR, QRFP, HAX1, RAPGEFL1, EEF1B2,
CCT4, PPP3R1, ZNF484, NUDT22, HEBP2, SPECC1L, RPL15, PLK1, MTFR1L, TFRC, ZBED5, WASHC3, TIAL1, KCNK2, ISX, MRPS22, SH2D3C, MLXIPL, POLR1H, TRAF3IP2, ITPA, COQ8A, DUXA, PDS5B, GGA1,
GALNT18, MKRN1, ZNF546, TPM1, SDR9C7, MTMR4, EIF2AK3, ZBTB6, PRSS22, ZHX1, SIRT2, UGT2B4, MCTP2, RAB30, FABP2, PRRT1B, GTSE1, PROKR1, TXNDC17, ROBO1, UBE2D4, GLE1, BYSL, SEZ6, SLC7A8,
CCDC39, CLN5, MRPL44, TPK1, ABCC10, LITAF, GTF2IRD1, TENM4, GPR146, ZNF658, PGP, GAB2, MRFAP1, SREBF2, SLC6A12, LDHB, SLC49A4, ABCA4, RFPL3S, MKNK1, IL20RA, SEL1L2, TNFSF18, RPAP3, SNRPE,
GK, COPS5, CRKL, TSSC4, DMAC1, RPRD1B, TMED7, SH3BP5L, TASOR, ASB5, IMPA2, CH25H, CFAP210, PITHD1, RBM6, ZNF594, OR51D1, FAM174B, TPST1, DYNLT2, LPXN, BTC, L2HGDH, ZNF623, MBNL3,
PREB, WNK4, HACD1, PXYLP1, MRPS9, TCTA, DCAF16, AUH, PRCC, RPL22, CXCL12, CCDC146, AKAP1, AP3M2, BCL2L2, MFSD8, SPTBN2, SLCO3A1, KLHDC9, RBM14, DYRK2, MOCS3, MAPK4, ACSM4, MAP1B,
TRIAP1, ASMTL, TLE2, ATP6V0E2, PRR13, THADA, TSR2, AHI1, PHIP, LNP1, MICALL1, NAA50, TSHZ1, CHLSN, MAP3K9, ATG9A, NLK, NEDD1, TMEM115, NPAS1, CASP7, PC, SLC7A13, CSK, HSPA2,
C12orf76, SLC25A36, TRMU, FBN2, INCENP, TTC8, GFRA3, CCDC107, CLPX, HAPLN1, NTM, LRMDA, PSKH2, SLC3A2, ARFGAP1, ZMYND8, TAAR5, VMP1, GNL2, SACK1D, PAPOLG, DNASE1L3, AVPR1A, AKAP8, RRBP1,
SANBR, RWDD1, MRPL4, TRBV6-7, ALDH3B2, SOD1, KRT5, SYTL2, EEF1G, ZRSR2, STMN1, OGFOD2, ACTN1, NF2, ESF1, BLM, STAT2, RASL11B, METTL3, GRHL2, SLC25A1, SYT12, MINDY3, SLC22A23, CCNJ,
EIF3F, YIF1A, CPSF4, PACS1, CRYGS, TEDC1, GATA3, LRRC40, FOXA3, CCHCR1, STAM, IGSF9, ZNF599, PIAS1, PIDD1, LAMC2, MFSD1, IRF3, LTN1, ALDOA, RAET1L, RO60, ICE1, WDCP, SLC12A6,
VHL, ZNF263, SYNRG, RPL36A, DYNC1LI2, WFDC3, ATF3, FMO4, SDHA, SLC9A7, ZNF491, OR51H1, STAG1, TRIM52, IFTAP, NFE2L3, TEF, SH3RF2, DLG2, FBXW8, GOLGA5, PNLIPRP1, PHF19, CRYZL1, XKR6,
SVEP1, RNF14, NUP133, ZNF449, NCK2, SLC17A5, FSTL4, FBXL5, ADAM15, GAS2L3, PICK1, RBX1, COP1, WDR17, FAN1, CISD1, SIX5, RIMS1, KLRC4, TOR1AIP1, CORO1C, C6orf52, TMEM160, PGBD4, AASDHPPT,
ATP2C2, HEPN1, MAGED1, PKP2, NTNG1, NCSTN, KHSRP, HHIP, SMUG1, WDFY2, OR13C2, MOCS2, C6orf120, FXR1, POMP, SUSD4, MAPK3, UGT2B28, ZDHHC14, SKIL, PCSK6, LIMCH1, SMARCB1, RIMOC1, SLC2A1,
BAG3, CNOT6L, HIGD1A, ETF1, MATN2, RUNX1, KCTD2, USP42, REST, SCN1A, WDR5B, CDC40, SPX, FAM194C, BRD3, AMER1, TMEM53, DSE, NAT1, LBH, PPP1R3A, ZBED3, HBS1L, MPDZ, SERPINE2,
EXOC5, STYK1, MT-ND4, PDE4D, PHOSPHO2, ATP6V1C1, L3HYPDH, RABGGTA, MLLT1, BANF1, UAP1, ARPC2, SLCO1B3, NECAP1, FXYD7, KAZALD1, TNNT2, ACAD11, NR3C1, SEC14L6, TTC7B, USP39, CCDC74B, WIPI1, TSPAN8,
TSC1, INVS, XDH, KXD1, SPAG6, SHLD1, ORC5, NFYC, ADD3, FBF1, PELP1, PICALM, STK31, ATF6, SVOPL, SLC15A2, MTURN, GHRHR, C3orf49, B3GAT1, CNNM4, GET4, AMOTL2, CHD9, PSAP,
TUBGCP3, TXNDC9, CBLL1, ZNF713, USP34, HIGD2B, VAMP4, SIPA1L3, CKAP2, POLR1A, RIBC1, HYCC1, ELOC, TRAF2, GPR137C, IRX3, LPIN1, CWF19L2, MECOM, FOXO3, GLTP, FCHSD2, CRBN, TUBGCP6, ITGB5,
CCDC171, PDSS1, CDC5L, LSM8, ZNF277, DPY19L1, ABCC4, P4HA2, DNAJC18, TRAFD1, NPAT, SUPT3H, CDC37L1, VPS72, RABEP1, SHANK2, SLC6A11, EXTL3, PAX5, SYP, CABLES1, FBXO28, PCSK7, CLINT1, CCL15,
SF3A3, CEP57L1, IFI44L, NEBL, WDR35, GALNT4, EPS8, CDC14B, APH1B, C11orf24, SGMS1, MGAT4B, CERS5, PHRF1, UBE2I, TMTC1, EXOSC8, PPP3CC, CAPNS1, MBD5, PI4KA, ARHGAP18, RABIF, LRAT, G3BP2,
NKX6-1, FZD10, TPRKB, NEK9, NDUFAF8, NIT2, TPR, PLA2G2A, TMEM259, MMP27, NFATC1, PREPL, PRKCSH, PPM1L, TESMIN, SPTAN1, DEFB129, FRRS1L, HOXA3, ZNF182, PPP1R3D, PPM1K, TUBGCP4, DIRAS2, NCOR1,
TXLNA, CC2D2B, CALM3, ZSCAN2, DNAJC17, SLC25A18, OSMR, ATXN2L, IQCB1, TXNDC11, CHD4, IGHMBP2, NLN, HMCN1, GNAZ, POLG, SAMD11, ALAD, NFATC2, RRAGB, REG4, CRAT, DPAGT1, MTMR7, SETD2,
HTR4, CETN3, ACTR1A, ZRANB1, CACTIN, NME5, MTERF4, ICA1L, ZCRB1, NAF1, SLC36A1, ADAMTS3, BCL2L1, ZNG1C, DUSP28, NUP155, NSA2, TMEM65, CFAP276, STK16, INO80, APOD, TSLIG3C, FAM107B, ADNP,
HIP1R, C11orf52, EIF2AK2, ADGRE5, CLN6, OXA1L, MAST1, LMO2, TBC1D30, TRAPPC2, FRMD5, FAM162A, DEDD2, DPY19L4, PALMD, GARNL3, RAB3A, PCDHA9, APOL2, ZMYND19, ANAPC5, MRPL2, MPZL1, COG4, SSBP1,
GPANK1, TMEM69, GAK, RIPK4, BCL2L15, SEMA6A, TOMM40, PITPNM2, BMPER, SRXN1, IL33, CANT1, MAP4, GNAS, PRR34, MIF, DTNBP1, CARD8, BCKDHB, CAPSL, KPNA5, NR1I2, CFAP44, HEMK1, XRCC4,
TCF24, AGRN, PLXNB3, ZNF395, MPV17, PPP6R3, RPS17, FLT3, YEATS4, ARHGDIA, CALR, FIRRM, NUMBL, DIP2C-AS1, CTH, MTCH1, MOK, LRRCC1, RAB13, SIRT7, TPD52L1, TRPV6, DCP2, MEOX1, HADH,
RB1CC1, PBK, EEF2K, PTCD3, STRN, CCDC77, SLC22A24, HIF1A, TTC39C, GPR171, SEPHS2, SNRNP40, USP10, IQSEC2, PPP4R4, SYNJ2BP, CIT, CNIH1, NUDT16, TMEM165, CEACAM7, SBNO1, ESAM, METTL2B, FNDC3A,
PFDN1, ZNF571, MTHFD1, PPL, MTUS1, ELP1, ZNF582, TMEM168, LCA5L, STARD7, ZNF275, PIAS3, EVPL, MAK16, ARHGAP5, MCM4, NOXRED1, EBPL, CYP2R1, GATB, CRTC3, PLXNA2, TMEM170A, DENR, ADAP2,
RPL37, KLF2, ZC3H8, CNNM1, POLM, CIDEC, PDGFB, THAP9, STAMBPL1, FBXL19, SELENOI, TPMT, TRBV30, MDH2, ADPRS, VWDE, SHCBP1L, LPAR1, H2AJ, SMAD4, ETFDH, AGPAT3, HDGF, GCNT3, DCAF5,
H3C1, PHLPP1, CDK5RAP1, RNF38, SCAPER, COX6A1, KPNA6, YIPF3, MTIF3, DNTTIP1, RFK, MACROD2, PRPF38A, ISY1, REP15, GVQW3, ZBTB20, CLCN4, IL10RB, SDC4, STK10, ACTRT3, CDIPT, TIAM1, MYG1,
CHKB-CPT1B, KDM4F, POLI, PWWP2A, FDPS, TRNT1, QRICH1, PRRT2, MAGI1, ARCN1, CXorf58, UBE2K, PDHX, TNFRSF19, DECR1, PHPT1, RNF144A, CEBPB, GABARAPL1, UBALD2, RHOT1, LONP2, FKTN, ST8SIA6, EYS,
PMS2, MYBPH, KRT4, BORA, CCDC28A-AS1, C1S, DHCR24, TBC1D8B, PEX10, RHOB, AREG, KCNJ1, SEH1L, CALU, MYO9B, FRMD6, RTN3, PSAT1, COX7A2L, PPP1R15A, SHC1, EIF2S3, NCOR2, REL, GPI,
ENTPD6, CDCA7, HOMEZ, ARFIP2, RFC2, TMEFF2, AKR7A2, GZMB, IMPG2, ZNF23, MICOS13, CDCA7L, RPS5, TMPRSS11E, TXNRD3, HNRNPF, SLC38A11, TBC1D25, EIF4E, NETO1, WASF3, CCDC34, ATP13A3, NFATC4, KHDRBS2,
SRM, RARA, SNRPC, ZNF823, PITX2, CRTC1, CCDC22, DCAF13, OSBPL2, PKIG, DMAP1, LRRFIP2, PCDHB9, RNASE4, SETDB2, ACCS, RNASE7, UBOX5, GPM6A, NRXN2, NFKB1, LGALS8, PARL, HEY1, KPNA2,
TENT4A, MICAL3, RNF150, KMT2D, ARLN, ZBTB10, ACVR1, LOX, CDKN2D, TENT5B, EFL1, RNF19A, NUB1, SLC4A7, ZNF285, MRPS28, ZNF267, ZFP64, GPR35, ZNF575, AKAP10, ADM, KANTR, TAFA1, LPL,
SLC43A1, TRAJ37, GRID2, LRRC52, ACP7, CCDC82, KIF27, ACSS1, TMEM132A, NEFH, ECPAS, GOLGA2, TMEM117, SAP30, SUMF1, RBM23, RBM41, TMEM184C, LLPH, IL13RA1, RNF44, PRKCI, ZMYM2, MED22, EIF4E1B,
USF3, RPL29, MEGF10, MRPL10, ZNF785, AASDH, ARHGAP24, CXorf38, GOSR2, PIWIL2, CITED4, PDCD5, PPIG, FZD4, SLC50A1, EVL, TBP, SPC25, IVL, MRNIP, DNHD1, ANKZF1, NKAP, SMG7, INHBA,
PRPSAP2, OR51E1, MEIKIN, TRMO, UMODL1, HOXB7, TPP2, GLRA3, SOWAHB, MRPL30, PCDHB8, RBM15, PNISR, HOXA6, SYTL1, LYST, CYP4V2, RNASEH1, ZNF862, ANKRD20A4P, EPHB6, STX18, ZSWIM9, RXRA, KCTD7,
KRTAP10-7, CARD19, SMC4, SLC29A3, MLLT10, ZBTB35, USP20, SPCS3, LRRC31, FASTKD5, RALGPS2, CAMKK1, OR2K2, CFAP58, CEP250, PACSIN3, RFC4, FAM91A1, MOSPD3, MGST1, NAIF1, ABHD12, ZDHHC6, TMEM106B, ZNF581,
YPEL5, STIL, RAB3GAP1, PCGF6, CELF1, PAXIP1, ATP6V1G1, CDK14, WDR13, MYLK, CENPA, PEF1, XRN1, BHLHE22, MBD4, MATR3, C1orf210, HSP90AB1, PRKN, CFAP221, RAB11FIP5, SIL1, UQCR10, KMT2C, BRI3BP,
PRDX5, HNRNPUL1, PDE12, CDK6, MADD, GRPEL2, GATA2, SCARA5, EEIG2, RIDA, ZSCAN1, TIA1, CES5A, ZNF483, ESYT2, ZBTB49, DHX29, WDR83, ADGRG7, PABIR3, AGTRAP, TCP11L2, TFB1M, IFNAR1, KLHL24,
EHD1, ERC1, ERBB2, COG1, TTC3, ATXN7L1, RMI1, LSMEM1, WBP11, TMPRSS7, HLA-F, RACGAP1, CUX2, HNRNPLL, LRRC7, RAB1A, PARN, PPM1H, RFFL, CACNA2D4, ANXA2, DNAJB2, STX6, WDR33, SLC39A11,
HNRNPA0, ARV1, PNMA5, EP400P1, EVI2B, ANKRD40CL, SESN1, SAXO2, EXO5, NRM, RHPN1, IQCH, TRAV3, ARHGEF12, PDIA3, CFAP126, RALYL, STMN3, NRBF2, ACADM, SARNP, ZNF8, ZNF736, ERBIN, ATF7IP2,
DAB2, KLHL8, RRP15, CCAR2, PRICKLE4, PSME2, GBA1, PRKCD, ALOXE3, PASK, USP22, ZSWIM3, NADK2, PEX12, RPP14, H2AZ1, MFSD11, DDX46, NHLRC2, PARM1, TSLIG3A, RCAN1, C1QTNF7, SMIM15, POGZ,
ACTB, HTR1A, NCKAP1, TP53INP1, DAXX, ATRN, NBPF3, HOXA13, ZNF761, ESR1, RPL27, ZNF439, ZNHIT3, COMMD8, CAPN1, ZIK1, TMEM177, PDCD4, TMEM140, SLC17A4, ERICH1, PAAT, VPS54, ZNF322, FAM171B,
OTUD7B, DLGAP1, HSPA8, EMC2, IGHV3-48, THAP4, DHFR, UBC, FOXO4, WDR12, PPP1R26, TTBK2, RPL13A, KLHL20, RAP2B, LENG1, CADM1, TIMM21, CCS, NDP, AGK, TIPIN, RPL27A, ZNF688, FBXO38,
RAB28, MARVELD2, PCNX2, NTN4, CCDC157, RFWD3, FANCB, ALPL, RABGAP1L, AXIN2, ACOX1, USP5, EDN3, OXLD1, STT3A, EIF1, INPPL1, ITM2B, OLR1, CIMAP3, PRPF40B, CHPT1, N4BP3, PCSK4, SLC38A4,
EIF3H, NTRK3, MCAT, BMS1, SYNJ1, EIF2B3, NEK5, ZDHHC3, GORAB, TCAIM, ZBTB5, TTI1, ABHD5, CAMTA1, SNRNP27, G6PC3, DYNC1LI1, RPL17, ERVW-1, SPATA31G1, CACNB2, PHF13, KLRC4-KLRK1, RTL8A, SCAMP3,
NCOA7, ARRDC4, TMEM202, SLC35D1, JRK, GPD1L, CACNB4, DIP2A, ADHFE1, FBXO11, RERE, NUP85, ZNF251, ITPR1, ADIPOQ, ITGB2, SLC6A20, GUCY1A1, EGLN3, CATSPERB, TCEAL8, GBE1, ZBTB37, KIFC3, RPS27A,
PIK3IP1, ITPKA, DMAC2L, ADD1, CNTNAP3, SMARCE1, COMMD9, NOX5, METTL15, CENPH, CCR5, PRAC2, ZNF677, DERL3, VMA21, C5orf34, PSMB7, CLTCL1, POLR3A, KLHL11, SH3RF1, NCBP2AS2, MRPL42, OTX2, AOAH,
ASNSD1, HSPB1, FLII, TIMM17A, CTNNBIP1, ZNF219, NFIA, MTMR8, MARCOL, MAN1A1, THAP5, HDAC2, ZNF48, AANAT, GSK3A, RELA, BLMH, FAM3D, BDKRB1, DCLK2, ZNF133, SAXO1, HMGB1, KDM5B, EIF4B,
TMEM45A, PHLDA1, RUMY2, SRP19, HEPH, TNPO3, MYBL1, KIF5B, COX7C, PSME4, IMP3, C20orf141, ACBD5, EXOC3, RAB21, DNAJB4, PPIL3, FBXO32, FOXP2, TMED9, SEMA5B, KCTD15, XRCC2, RIC8B, FANCC,
H2AZ2, DNAJB11, STAT1, AP2M1, ITGA9, COQ6, SMIM10L2A, ZXDC, GMEB2, PALLD, SPG7, SAV1, IFRD2, MLX, ATOSA, CLTB, RETSAT, NUMB, SLC4A2, PRAME, NAA15, VWC2L, STK24, MS4A8, AEBP2,
CA1, HNRNPUL2, POLR2J3, ZBTB40, STX8, LRPPRC, NIPAL1, TRAV40, ZNF618, UBR3, TSPAN33, ASPA, FMN1, SNX29, CFAP107, EVI5, DNMT1, DKKL1, GMPS, OGA, ACTR1B, RSPH3, ZNF625-ZNF20, GNE, ZNF687,
ANAPC13, RYR3, COX14, PDK2, STK33, RPLP1, KLRC1, LRSAM1, KIAA2013, DDIT4, IGF2BP3, TRIM4, PRPF8, SPTLC1, ARGLU1, GUSB, GATAD2B, MC4R, HNRNPDL, H2AC21, ADGRB3, MIA3, VCPKMT, KBTBD8, SMAD2,
STARD4, WRAP53, CTDP1, SOX6, ZBED8L, SPA17, FMO2, G6PD, NUP43, HAVCR2, GAA, SLC6A15, NUCKS1, ZNF320, RNF115, PLCB4, CNOT1, GRHL1, ARHGEF7, SPRYD7, CCAR1, TUT7, MRPL27, SEC31A, CLDN8,
MTMR11, RBM34, FUBP1, CFAP96, PLD3, MINDY2, PIGO, PRKCA, ID3, MAPK6, LYRM2, ZBTB8B, PERCC1, MAML2, SMS, TAF1A, MTFR2, COPRS, TEFM, FAM131A, UBN2, ZNFX1, TOMM34, NUDT9, RNF214,
UBE3D, CSNK1G3, MTR, CNTD1, CMPK2, RIOX1, ABCC3, PFDN5, LMBR1L, PDE7A, TNKS2, SLX9, UROS, GIN1, ANKRD36B, GPATCH2L, PDE6C, DOCK7, RGS14, ALG6, TENT5D, RARS2, PAK1IP1, SLC38A10, ZNF432,
MMP17, TMEM144, ZNF81, SEPTIN9, DPP10, HAL, EPHX4, ZNF704, IQSEC1, RTCB, ZSWIM1, STK40, NREP, QKI, TMEM238L, PEDS1-UBE2V1, MTNAP1, PYCR3, PRPF39, H2BC15, SERTAD2, EXT1, ZNF624, BRCC3, EMC4,
KRIT1, CD2BP2, PRR5L, CAB39, ZNF106, UTP3, CMPK1, KRT84, R3HCC1L, RFXAP, DNMBP, PBXIP1, MGAT4C, BORCS7-ASMT, DPF2, ASPM, RAD17, SCAMP5, SH3BGRL2, FOXG1, MAP2, MAPK8, RARB, NUDT5, NEDD8,
PTGR3, ZNF584, HEXIM1, CA3, CEP76, SLC29A2, SDHD, GALK2, SLC7A6, THG1L, ADK, WASF1, COA8, CP, E2F1, TADA2B, PHF21B, SMCO4, TIPARP, C1GALT1, THAP11, KCNIP4, SPSB3, NDUFB5, TTC21A,
TMED2, UBAC2, FBXL20, RNF10, ZSCAN18, PPP6R2, RPL26, TMEM131, DGAT1, HTATSF1, PRPF40A, MIMS1, FAM177A1, UTP15, NUP210, RAF1, NEK2, STYXL1, PRPF18, U2SURP, ARG2, GADD45G, LCA5, PTBP3, P4HA3,
POLD2, MVB12A, MOV10L1, INTS5, SCAF8, MKKS, CDKL3, NOTCH1, HSPA1B, MAP3K13, CASP2, DNAAF5, GNAQ, SIK3, CDH2, USP11, TFPT, SLC60A1, SLC16A4, SRGAP2, APC, ELMOD2, PTGFRN, HSD17B11, SNAPIN,
LRRC56, LRRC1, ZC2HC1A, PIGF, CEP97, RPF2, BICRA, ITGA5, COPB2, TNFAIP8, LRATD2, ARAF, NRXN1, UNC80, TYRO3, EHMT1, SUPT16H, NDUFA11, ST3GAL2, NPTN, SNX15, NBN, KRABD1, RMDN3, PTCD2,
SPAG1, INSL5, SECISBP2L, AQR, ATP2A1, DTD2, WDR64, KTN1, LRP2BP, ZNF181, PPM1F, ZIC4, GSTO1, RIF1, NTPCR, ZNF569, SHC3, VIRMA, TCP11L1, POLE3, CHRM3, COX5B, FBXO10, ASIC1, TCF7,
CXCR5, GJB1, DPY30, ST7L, COL17A1, COL28A1, PLCB2, MCF2L2, ZIC2, RAB5B, WARS1, RAB3C, SLC37A3, ZNF280B, SLC13A3, C9orf43, AKR1A1, CDC73, GORASP2, PRDM9, RPL22L1, ACOX3, SUPT5H, CCND3, KIF14,
DDX20, YJU2, ATXN3, PSMC3, ZDHHC12, GPM6B, DDX10, ANKRD37, RIMKLB, SCGB2A1, TENT2, SDC2, ZNF155, PLEKHH3, DMXL2, FNBP1L, MEPCE, LDLRAD4, INTS10, ZSCAN9, MOGAT2, PPT2, EBAG9, ARHGAP26, RNF135,
PSMD9, SLC7A6OS, IFT80, SLURP1, GTF2H1, TMEM14A, MGAM2, GLI3, DPP3, EHHADH, FLT4, MFAP1, INTS6, PHF1, EXOSC3, ZNF331, FAM133A, CDK16, KANSL2, SLC30A10, TNIP2, IGLV2-8, SBDS, DYNC2H1, GGH,
SLC12A1, GPR158, KLLN, TTLL12, CAPRIN2, FBXO16, SLC16A3, WDR20, EDEM2, UBE2Z, ILKAP, TREM1, CFAP91, KERA, NDST2, PKP4, TBL2, TRAV29DV5, MSMO1, GFRA4, ZFP82, METTL18, SP3, RIPK2, ARL1,
ZNF565, CTNNBL1, MAP7D2, BCL9L, HAND2, SV2C, PAWR, OS9, TMEM52, ZNF532, GDF5, JPH3, SAMD13, SOCS2, PRRT1, UNC119, ANKRD66, NHS, GOPC, ELP6, SYNJ2BP-COX16, MACROH2A2, CCN1, EEF2, THBS4,
DCAKD, SIAH1, NAGLU, KIF13A, DCPH1, PTGES2, TCEA1, RPS10-NUDT3, GPAM, PSMC1, STARD3NL, ONECUT2, LUZP2, GMDS, NBPF1, PRNP, OSR2, RAB38, UGT2B17, TFF1, VPS37A, PCDH1, VDR, USO1, TECTB,
ZBTB43, HAUS7, PARP12, ZNF165, PDE4DIP, PPP1R10, SERINC1, PEX1, INO80E, ZNF384, KMT5B, TRIM45, ALKBH1, PRC1, UBE2S, TSPAN19, GNRH1, ATP7A, ERAP1, HERC3, TEX14, PLP1, ZNF586, TBK1, ANKRD40,
ZNF223, MRPS11, PRICKLE1, ACAD10, WTAP, H4C1, DHRS3, TFDP2, RPL18A, BEND4, TDG, NFAT5, DUSP4, TAFA4, ALKBH7, CCNQ, ERGIC1, PURG, MAP2K1, TRIM37, TRAV7, DOCK2, TRIM68, CD320, CCSAP,
FAM107A, HSD11B1L, TMUB2, ZNF764, CLIC1, GLS, COQ10B, PLEKHA4, BCL2L12, MYT1, CFAP95, TOX4, ZCCHC24, GTF2E2, FLVCR1, ABHD17C, LRRC46, GON4L, CD177, PSMA3, SLC1A4, DGKZ, EPB41L2, ACYP2, ZNF501,
F8, RGS9BP, ZNF814, ITGB1BP1, TP53I11, ATP6V0D1, CBX3, PROSER2, H1-2, PLAAT3, HMOX1, MSRA, SYNE3, KRT8, KDM3A, SLC7A11, DROSHA, ARHGEF9, ZNF844, MTCL1, COMMD3-BMI1, TRAPPC9, SEC24D, LIPA, TRRAP,
ABCF2, ANXA3, TEAD1, CHID1, BRAP, NWD1, TRIP10, GOLGB1, SLC45A3, NPHP3, PANO1, SPATA17, DAZAP2, CDHR3, NAV2, RBM38, IFT140, HDAC4, MPHOSPH8, ZCCHC8, EDEM3, HSDL2, DISC1, TRAPPC4, CGRRF1,
TLR3, MDM4, CCDC93, ASDURF, MAGIX, ZW10, OCLN, GNPTAB, LCT, TRMT2A, SELENOK, ERN1, ACACB, RUFY1, UNK, COL1A1, ERVK3-1, EPM2AIP1, CDC25B, KRTAP26-1, SLC39A7, ARHGAP42, TMEM87B, FEV, NME1,
LARS2, CCDC66, VWA5A, STK39, GLIPR1L2, HOXD12, MED29, GLUL, TCF4, LIG4, EQTN, SFT2D2, ABLIM2, B4GALT6, SMC6, ORC3, ISOC2, SYT17, HORMAD1, NXPE1, MBIP, MAPDA, BBS9, FAM53C, DPH5,
ADRA1A, AP5Z1, COG8, NCK1, SNRPN, TUT1, CRACDL, XPOT, CITED2, RER1, MOV10, DGUOK, PYGO2, DEFB114, BCAT2, CCL2, RANBP1, ALG1L1P, HMX1, MAPKAPK5, POLG2, VAC14, BZW2, IFT74, MTHFR,
ABCG1, SELENOW, PCDHGB4, YIPF4, ADAM9, NUFIP2, RASEF, GGT1, NID2, BCAP31, TMEM106C, MASTL, SCAF11, GRIA2, MORC1, PDE9A, TMEM43, DDA1, HDAC8, LGI4, LRIF1, SLC38A2, HOPX, ZMYM4, RBM48,
NDUFV2, CCDC150, KALRN, SP8, CTSF, GOLM1, PCSK1, SDF2L1, PTK2B, ATP5PO, ANKRD12, PDGFRB, WASHC4, GART, SLC7A2, FAM227B, CANX, UGCG, CCDC127, FKBP1A, PPARD, WDR11, FN1, ASRGL1, THOC3,
MTO1, PIKFYVE, CEP192, SLC2A3, BOLA3, GADD45B, BDNF, IGSF5, ATL3, LPP, STAP2, ZKSCAN2, BMX, ZNF519, MED21, PCDHB11, TAF3, RPL13, ZNF146, SYNGAP1, ALKBH3, DLG1, ITPRID2, ZNF880, ATF4,
BEGAIN, ARPC5, DYRK1A, FAM193A, TOMM5, BEX2, DRC3, CHAC2, EPCAM, ATP5MC2, MRPL21, RPS13, RHEX, EPOR, MAP3K12, KBTBD2, CUL7, METTL25, SEC31B, WASL, MRPL3, KLF9, TSPAN7, CDC25C, SUDS3,
HYAL3, KCNS3, ESRRG, FRMD4B, SLBP, BUB1B, KRTAP19-3, LRIG2, YTHDC1, GTSF1L, TGFBR3, NOSTRIN, TMEM230, MON2, ADAMTS15, KRT6A, CYP2W1, GTF3A, MGST2, MRPS33, PQBP1, GPATCH3, SELL, MRPL12, RPS4X,
DDHD2, TNPO1, CPNE1, HPCA, PLPP3, DPY19L2, PSMC2, SLITRK5, RNF186, TMEM33, PIK3R3, ATP5PB, WIPI2, BCO1, SPAG16, SCG5, DEDD, CTNNB1, AKAP17A, LYNX1, PHYHIPL, ATP6V1E1, ZNF250, KDSR, SMYD4,
MIOS, GRIP1, CCDC138, RPL3, HSD17B4, MCMBP, SIPA1L1, TGFB3, GSTP1, TNIP1, MSTO1, EFR3A, LACTB, IK, TRPT1, NSUN4, CACNG4, PDIA6, DPP9, RGS12, ANKRD29, PET100, FGFR1, ASNS, LAMTOR5,
NDUFAF1, RBBP6, ZNF124, NUMA1, SH2D4B, ADAMTS6, POC5, VPS29, GNB5, SPIN3, SLC60A2, SENP6, AFTPH, NUDT2, SYNCRIP, MACF1, STX3, ZNF66, IFNW1, UGT2B7, C8orf44, ALAS1, RBM25, COLEC10, RPP40,
CCDC186, CFAP61, TSHZ2, SYCP3, DMKN, ARK2C, EFCAB7, ARHGAP10, HOXC4, SNAP23, KIF2C, MED7, PDCD1, ASTE1, HNRNPK, CSNK1G1, OASL, MPP4, EPAS1, DRAP1, KDM2B, MED26, EXTL2, SAT1, KLHL27,
OSTM1, PADI4, ACOT13, SLC22A11, CLIP4, DHX38, NKX3-2, TRAV38-2DV8, GALT, NDUFA13, ULK1, ADGRF3, MIS18A, BCAS1, MT-ND5, YTHDF3, UGT3A1, PEX19, COPE, CLUL1, ZNF30, WDTC1, BLOC1S5, UVRAG, CRYGN,
TSEN2, C5orf24, CACYBP, CEPT1, EOLA1, GOLM2, ODR4, CEBPD, ALB, PRMT6, EEA1, CREBBP, TNRC18, MAP3K21, PTK6, FICD, POFUT3, PSEN1, EFHC1, CASP8, FHL2, ANAPC2, ZEB1, UTP11, BLZF1,
EDEM1, NHLRC1, SLC18A1, GDE1, CCNT1, SCTR, SERTAD4, PCM1, FAU, VPS52, PMEPA1, TNFAIP2, KLK13, FAXDC2, SRRM2, KHDC4, GAR1, UTP20, OR4K2, PTEN, SRFBP1, NCOA4, UBB, MIS12, SRSF5,
TRMT6, DOCK9, MRPL37, ZNF625, NEB, COL4A3, SF3A1, NDUFA3, TDP1, PORCN, EPN1, ZNF697, ITPRIP, FRAS1, SETD9, HES1, PRICKLE2, C1orf198, PPP2R3C, PNRC1, CACNB1, DAGLB, GTF3C3, PPP2R2C, ANXA1,
HOXB3, ERLIN1, HERC4, ITPKC, NGLY1, RPL36A-HNRNPH2, AMTN, BMF, GRAP2, C7orf25, CUTA, ANO1, TXNRD1, HJV, BLNK, OR10A2, MB, ATF2, ALG9, MAP2K6, SPON2, UBA52, NFRKB, MT-ND3, TBC1D19,
CCDC87, RNF103, YAE1, SLC35D2, CD46, NDUFAF6, TM9SF2, INPP5A, NBAS, BIRC3, ATP6V1A, VANGL1, BTG1, EIF3E, TM2D1, FARP2, KLF6, SCO1, FASTK, CFAP418, HSPA6, TSPAN14, ZMYM3, HIP1, ZMYM5,
MORC3, TUBA1B, SPRR2A, ATF7IP, BRINP3, PSMD5, FAM120AOS, MOBP, GHITM, ZDHHC13, PATL2, PIH1D1, KMT5C, NSUN6, C6, GEM, PHC3, HECTD4, TASP1, ERI1, RPS6KA1, OLFM1, RPS7, MDN1, AKT3,
ZNF548, GAREM1, MXRA8, ZG16B, SLPI, CTPS2, TSPAN4, TRIM2, HARS1, SMIM31, TMEM248, RALGAPB, PFN2, RPUSD4, NIM1K, CAMSAP1, ZNF839, TTC14, BAALC, KBTBD4, NR5A2, TONSL, WWP1, ARRDC2, SIN3B,
BOC, ANKRD23, WDR46, MPC1, SLC25A40, CUX1, RNF6, ELMO2, SRP14, SULT6B1, AARSD1, USP38, WDFY1, SRD5A3, FPR1, MARCHF6, HOMER1, DCC, EIF1AX, HMMR, HMGB3, DNAJB6, DNAJB12, TRAPPC5, SMURF2,
AVPR1B, FARP1, AKAP6, PTPRK, ZNF441, FAM13C, MAZ, PREP, TPI1, SAMTOR, DBI, PEX7, ATN1, NRARP, SLC35F5, ERAL1, UGDH, PHF3, MAF, MAGT1, LCMT2, ATMIN, EDRF1, ABHD16A, ZNF563,
WASHC2C, GLT8D2, TSLIG3B, TYW3, PEX2, LAMTOR4, LRRC58, VPS8, ZNF311, PGC, TYSND1, CDADC1, HEATR5A, TMEM138, PABIR1, TNIK, MOB4, CDR2, STX7, ZNF770, CYFIP1, RNF144B, NDUFAF4, SPAG7, IDH3G,
RACK1, WHAMM, FAM174A, POLN, TIMP2, CTBP2, RUVBL1, FAM114A2, DOHH, CNOT2, BBS5, HS6ST3, ANKUB1, GRPEL1, PPP2CA, SIN3A, DPM1, THAP10, DNAJC16, PRH1, MUS81, MTSS1, ABLIM1, TXNDC12, TGIF1,
ALDH2, RELCH, RAMAC, UCKL1, IRF6, FN3K, TPD52, CHRAC1, PRKDC, GPR180, ANTXRL, CNTNAP1, ERICH6, SAC3D1, EID1, MVK, DCTN1, IFIT5, POLR2A, ZNF337, PLAAT4, VPS53, C1RL, CPEB4, IRAK4,
BABAM2, TTI2, RILP, SLC14A1, JAKMIP1, PRICKLE3, ZNF135, SLC30A6, SQOR, STX16-NPEPL1, DEPTOR, AGO1, TLCD4, GINM1, AGFG1, STXBP4, TMED1, ZDHHC2, FAM220A, TNFRSF8, DNAJC21, PRPS1, WDR45, ACOT2, PWWP3B,
KDM6B, COA3, SLC25A26, TMEM37, ADGRL4, PAX6, COL16A1, RBCK1, CHRM2, PCCA, KCNE4, KNG1, FOXB1, DENND2C, PAK6, ATP1B3, OFD1, ASB7, SHARPIN, SIRT1, ATF7, KAT6A, TLE5, TTC31, C6orf89,
SLX4IP, PABPC4L, COPS8, PTPN20, TIMM10B, DPH1, ZNF747, COPS7B, GABPB1, NDST4, PIN4, DTNB, ANKRD7, GANC, NR2C2, KCTD3, FAM117B, ARL17A, HSBP1L1, FMC1, FBXO43, AURKB, VSIG10, NHLRC3, KCNN3,
RAB9A, MBTD1, AMDHD2, GSC, RTKN2, KANK3, TECTA, LGALS4, FRMD4A, GPR107, CFAP410, ASPHD1, KRT81, PPP2R1B, NKAIN4, NAMPT, HRCT1, C4orf36, VPS4B, SYNE1, ATF1, NCLN, EDNRA, FUNDC1, C8orf76,
FAM216A, ZNF609, KIAA0408, TMED4, TARS2, CXCL2, CSKMT, ADD2, TEX264, TFPI, GMFB, RBL2, RPL28, ZBTB33, LARP1, DHPS, CLDN2, VPS39, CRISPLD1, ACTL6A, UBAP1, NACA, CITED1, NPHS1, IFI44,
CDNF, MC5R, ASB8, RPL41, LAMA3, RPSA, SP140, ZNF627, FAM111A, IL4R, STARD10, KLRC2, PPP1CC, VPS51, TRIM7, PLXNA3, MRPL58, TRMT10C, PDZD8, MXD4, CLRN3, TRMT13, C15orf61, OAS3, MRFAP1L1,
BCL7A, DTD1, HAUS4, ZNF493, RAB3IP, TM7SF3, PPP3CA, POLR2K, ITGB7, KRT20, TACO1, SMIM29, GLB1L3, RNF32, LRRK1, TIMM44, PTRHD1, ZNF75A, PCDH12, YWHAZ, CDK9, AHSA1, ZFAND6, TOB1, CCDC32,
MYL12A, NFKBIB, WNT16, ARHGAP12, HCFC2, DSN1, PGAP2, ITFG2, CLDND1, UBXN11, AMD1, RHOBTB3, MLC1, OR6C6, VSIG8, HEATR5B, KRTAP27-1, ADAMTSL1, CORO6, CMC4, UGT2B10, RTN4IP1, VPS45, CYP7A1, PRKAR2A,
SIDT2, BANK1, PROM1, TMEM178A, ZNF738, FHIP1A, EFHC2, DSC1, ARMCX6, KIAA0586, TRAF4, GCH1, RPL10A, UMAD1, NKIRAS1, WFDC13, NR1H4, PCSK9, MBD1, CSNK2A1, CHD6, STAMBP, MTOR, C12orf60, LYRM1,
CDK11A, C11orf98, RPS20, ZNF740, STPG1, ESYT3, PEBP1, UBXN8, WDR19, THAP2, ROS1, C19orf12, MSL2, LRTOMT, SLC2A6, ZNF26, PCDHB15, ARID4B, KMT5A, RNFT1, SELENOT, PHGDH, SLC25A35, HK1, MKRN2OS,
PLPPR1, SCHIP1, IDE, SERINC4, OPTN, ZNF24, CCDC81, TMEM245, CHIT1, ADGRA2, TKTL2, TIMM8B, CD164L2, CBX2, TRIM69, DEFB132, POLR1B, ZC3H15, COPS2, KCNJ5, CARD10, EIF4ENIF1, ZSCAN25, RBM45, RRP1,
EYA1, TAF1D, HIF1AN, NCBP1, FBXO5, CRYL1, SGO1, CDKL5, MYLIP, SPOP, USP35, ETFA, KANK1, GFM2, PRKAA1, ALCAM, ZFYVE16, TACC3, ZDHHC17, H2BC17, MAP3K7, COASY, ZNF197, TAGLN2, NAA40,
DORIP1, ULK3, SPTLC2, PARG, AP1S2, METTL25B, HUWE1, USP28, CDC42EP4, CCDC85C, C1QTNF6, DMTF1, NDUFA6, RNF170, C19orf47, CAMSAP2, BTBD1, P3R3URF, UTS2, GDF11, RAP1A, SMTN, SNAP91, SEPHS1, CNNM3,
ITPRID1, PAIP2B, SH3YL1, SERINC3, CALM1, POLR2L, NOBOX, KYAT1, MYEF2, GRK4, DALRD3, PFDN6, RAB3D, ZNF514, LRRC63, LGR6, HMGCS1, PTS, HLTF, LRP11, ITPR2, SGCE, ZPLD1, BCKDHA, LRP12,
EML6, AZIN2, MAP2K5, ENAM, TTC5, VILL, TRIM8, ST6GALNAC4, WDR77, IL23A, BCORL1, CCDC180, RMND1, KDM6A, LZTFL1, THUMPD3, VAMP7, CRTAC1, RPL39, ELL2, LRP2, MECR, MYO1B, YARS2, SOCS4,
PCBD1, ZNF540, GPATCH2, GSAP, FRG1, RNF121, CAPN7, ALKBH4, SEC22B, RNFT2, IL37, SCYL1, DRC10, STBD1, DUSP23, NR2C1, MON1B, DEAF1, TMEM129, CCDC125, CCNI, SAR1B, BPNT1, PREX2, CCDC83,
SNX25, MAP3K11, PLTP, TRAM1, WAS, KLHDC8A, EEF1AKMT3, SLC4A9, MGST3, NPY1R, SLC39A10, HIGD2A, POPDC3, DLG3, DGLUCY, NRDE2, MAP1A, RTTN, FGFR2, DNAI3, GPX5, TXLNG, USP25, POLR2H, DCP1A,
GRIK2, SSH2, AP1G2, GPR19, SERAC1, SMU1, LARGE1, LIMD1, DEGS2, PMEL, TRGV11, TARBP1, JPH2, ANO3, EYA2, DPH2, TMEM91, KRT1, KIF20B, TIPE3, THAP6, UBR5, RUMY1, DDOST, GRIN2B
